# ABpraaaap

Organism: Caenorhabditis elegans
Source: Alliance of Genome Resources curated wild-type expression

embryonic cell

Genes expressed here (5):
- egl-18 (Putative transcription factor egl-18): (Nematoda Life Stage, in situ reporter) PMID:11532911
- elt-6 (Transcription factor elt-6): (Nematoda Life Stage, in situ reporter) PMID:11532911
- hlh-2 (Helix-loop-helix protein hlh-2): (Nematoda Life Stage, immunohistochemistry) PMID:9187144
- pes-1 (Forkhead box protein pes-1): (Nematoda Life Stage, in situ reporter) PMID:8162851
- ten-1 (EGF-like domain-containing protein;Teneurin-1;Tox-GHH domain-containing protein): (Nematoda Life Stage, in situ reporter) PMID:15936327

Identifier: WBbt:0006141
Parent terms: is a embryonic cell
